# GABA receptor activity

Organism: Mus musculus
Source: Gene Ontology annotations
Aspect: molecular function
Evidence codes: IEA electronic annotation; ISO sequence orthology

Combining with gamma-aminobutyric acid (GABA), and transmitting the signal from one side of the membrane to the other to initiate a change in cell activity. (GABA, 4-aminobutyrate) is an amino acid which acts as a neurotransmitter in some organisms.

Genes annotated directly (5):
- Gabra1 (gamma-aminobutyric acid type A receptor subunit alpha 1): contributes to, ISO
- Gabrb2 (gamma-aminobutyric acid type A receptor subunit beta 2): contributes to, ISO; IEA
- Grid1 (glutamate receptor, ionotropic, delta 1): enables, IEA; ISO
- Gabrr1 (gamma-aminobutyric acid type A receptor subunit rho 1): enables, ISO; IEA
- Gabrg2 (gamma-aminobutyric acid type A receptor, subunit gamma 2): contributes to, ISO

Further genes annotated to more specific terms (18):
Gabbr1, Gabbr2, Gabra2, Gabra3, Gabra4, Gabra5, Gabra6, Gabrb1, Gabrb3, Gabrd, Gabre, Gabrg1, Gabrg3, Gabrp, Gabrq, Gabrr2, Gabrr3, Gpr156

Identifier: GO:0016917
Synonyms: 4-aminobutanoate receptor activity; 4-aminobutyrate receptor activity; GABA binding; gamma-aminobutyrate binding; gamma-aminobutyric acid binding; gamma-aminobutyric acid receptor activity
Parent terms: is a transmembrane signaling receptor activity
Child terms with annotated genes: GABA-A receptor activity (19); G protein-coupled GABA receptor activity (3)
